# retinitis pigmentosa 70

Organism: Drosophila melanogaster
Source: Alliance of Genome Resources disease annotations
Evidence codes: IEA electronic annotation

A retinitis pigmentosa that has material basis in mutation in the PRPF4 gene on chromosome 9q32.

Associated genes (1):
- U4-U6-60K (U4-U6 small nuclear riboprotein factor 60K): implicated via orthology, IEA based on PRPF4 (Hsa)

Identifier: DOID:0110392
Synonyms: PRPF4-related condition; RP70
Parent terms: is a autosomal dominant disease; is a retinitis pigmentosa
